Organism: Drosophila melanogaster
Source: FlyEnrichr library GO Biological Process 2018
Set type: genes annotated to a Gene Ontology biological process

Genes (17):
- Ac78C (Adenylyl cyclase 78C)
- ACC (Acetyl-CoA carboxylase)
- Desat1 (Desaturase 1)
- Dop1R1 (Dopamine 1-like receptor 1)
- DopEcR (Dopamine/Ecdysteroid receptor)
- FASN1 (Fatty acid synthase 1)
- FASN2 (Fatty acid synthase 2)
- for (foraging)
- Glys (Glycogen synthase)
- Gr64a (Gustatory receptor 64a)
- HHEX (Hematopoietically expressed homeobox)
- ktub (king tubby)
- Mondo (mondo)
- Pfk (Phosphofructokinase)
- PICK1 (Protein interacting with C kinase 1)
- PyK (Pyruvate kinase)
- sgll (sugarlethal)

Gene list: response to sucrose (GO:0009744)
